Organism: Caenorhabditis elegans
Source: WormBase phenotype annotations

Genes whose perturbation gives this phenotype (36):
- gld-1 (Female germline-specific tumor suppressor gld-1): (allele) WBPaper00002113
- spe-4 (Presenilin spe-4): (allele) WBPaper00001075
- set-22 (SET domain-containing protein): (RNAi) WBPaper00036429
- ceh-31 (Homeobox protein ceh-31): (allele) WBPaper00032309
- evl-18 (Cell division control protein 45 homolog): (allele) WB:WBVar00000205
- fem-1 (Sex-determining protein fem-1): (allele) WBPaper00000724; (allele) WBPaper00031961; (RNAi) WBPaper00033153
- evl-3: (allele) WB:WBVar00000189
- fbf-1 (Fem-3 mRNA-binding factor 1): (RNAi) WBPaper00002949
- pap-1 (Poly(A) polymerase): (RNAi) WBPaper00036429
- let-2 (Collagen alpha-2(IV) chain): (allele) WBPaper00000241
- evl-19: (allele) WB:WBVar00000188
- ufd-2 (Ubiquitin conjugation factor E4 ufd-2): (RNAi) WBPaper00028730
- C33D12.17 (ncRNA): (allele) WBPaper00032309
- evl-21: (allele) WB:WBVar00000210
- fem-3 (Sex-determination protein fem-3): (RNAi) WBPaper00033153
- fem-2 (Protein phosphatase fem-2): (allele) WBPaper00028730; (RNAi) WBPaper00033153
- apc-1 (Anaphase-promoting complex subunit 1): (allele) WB:WBVar00000194
- fbf-2 (Fem-3 mRNA-binding factor 2): (RNAi) WBPaper00002949
- gcy-33 (Soluble guanylate cyclase gcy-33;guanylate cyclase): (RNAi) WBPaper00036429
- rrf-3 (RNA-directed RNA polymerase): (allele) WBPaper00035246
- ten-1 (EGF-like domain-containing protein;Teneurin-1;Tox-GHH domain-containing protein): (RNAi) WBPaper00025239
- cye-1 (G1/S-specific cyclin-E): (allele) WBPaper00004382
- snf-10 (Transporter): (RNAi) WBPaper00036429
- evl-9: (allele) WB:WBVar00000209
- spe-5 (V-type proton ATPase subunit B 2): (allele) WBPaper00001075
- smc-4 (Structural maintenance of chromosomes protein 4): (RNAi) WBPaper00036429
- fog-1 (RRM domain-containing protein): (RNAi) WBPaper00033153
- C52E4.7 (Histidine kinase): (RNAi) WBPaper00036429
- rpn-10 (26S proteasome non-ATPase regulatory subunit 4): (allele) WBPaper00028730; (RNAi) WBPaper00028730
- cki-1 (Cyclin-dependent kinase inhibitor 1): (RNAi) WBPaper00006209
- C52E4.12 (Essential MCU regulator, mitochondrial): (RNAi) WBPaper00036429
- pezo-1 (Piezo-type mechanosensitive ion channel component 1): (allele) WBPaper00059759
- mrpl-9 (Large ribosomal subunit protein bL9m): (allele) WBPaper00028730
- bir-2 (Baculoviral IAP repeat-containing protein bir-2): (RNAi) WBPaper00036429
- cyl-1 (Cyclin L homolog cyl-1): (RNAi) WBPaper00036429
- evl-20 (ADP-ribosylation factor-like protein 2): (allele) WB:WBVar00000193

Phenotype: sperm absent
Animals lack fully specialized male gametes that are competent for fertilization.
Identifier: WBPhenotype:0000290
Parent terms: is a no differentiated gametes; is a cell phenotype
